Cornified envelope cells, Skin
Homo sapiens, singleCellBase

Papers: Transcriptome landscape of myeloid cells in Human skin reveals diversity, rare populations and putative DC progenitors
Tissue: Skin

Markers, PMID 31836271 (25):
- KRT23 (keratin 23)
- CALML5 (calmodulin like 5)
- FLG (filaggrin)
- FLG2 (filaggrin 2)
- LCE2B (late cornified envelope 2B)
- CST6 (cystatin E/M)
- FAM25A (family with sequence similarity 25 member A)
- LCE1B (late cornified envelope 1B)
- LCE1E (late cornified envelope 1E)
- LCE1C (late cornified envelope 1C)
- LCE1A (late cornified envelope 1A)
- CRCT1 (cysteine rich C-terminal 1)
- SBSN (suprabasin)
- IL37 (interleukin 37)
- ASPRV1 (aspartic peptidase retroviral like 1)
- PSORS1C2 (psoriasis susceptibility 1 candidate 2)
- CTNNBIP1 (catenin beta interacting protein 1)
- AZGP1 (alpha-2-glycoprotein 1, zinc-binding)
- CTSV (cathepsin V)
- SPRR2E (small proline rich protein 2E)
- KPLCE (KPRP N-terminal and LCE C-terminal like protein)
- WFDC12 (WAP four-disulfide core domain 12)
- LORICRIN (loricrin cornified envelope precursor protein)
- SPRR2G (small proline rich protein 2G)
- LCE2D (late cornified envelope 2D)
